Gene list: LGE1
Organism: Saccharomyces cerevisiae
Source: YeastEnrichr library PPI Hubs BioGRID 2018
Set type: interaction partners of the named gene

Genes (76):
- SNT1 (Snt1p)
- LGE1 (Lge1p)
- STE50 (Ste50p)
- RFA3 (Rfa3p)
- RAD52 (recombinase RAD52)
- KRE33 (ribosome biosynthesis protein KRE33)
- BRE1 (E3 ubiquitin-protein ligase BRE1)
- KIN2 (serine/threonine protein kinase KIN2)
- SPC97 (gamma-tubulin-complex subunit SPC97)
- NDL1 (Ndl1p)
- PRP43 (DEAH-box ATP-dependent RNA helicase PRP43)
- NPL3 (mRNA-binding protein NPL3)
- RPT5 (proteasome regulatory particle base subunit RPT5)
- TCO89 (Tco89p)
- NUM1 (Num1p)
- NAB2 (mRNA-binding protein NAB2)
- TYC1 (Tyc1p)
- MSH3 (mismatch repair protein MSH3)
- SPC98 (Spc98p)
- EFT2 (elongation factor 2)
- TSC11 (TORC2 complex subunit TSC11)
- SPC110 (Spc110p)
- RPA49 (DNA-directed RNA polymerase I subunit RPA49)
- UBX3 (clathrin-mediated endocytosis regulator UBX3)
- DED1 (DEAD-box ATP-dependent RNA helicase DED1)
- SPO21 (Spo21p)
- HHF1 (histone H4)
- HSP82 (Hsp90 family chaperone HSP82)
- MSH6 (mismatch repair ATPase MSH6)
- RGA1 (GTPase-activating protein RGA1)
- TOP2 (DNA topoisomerase 2)
- MPT5 (Mpt5p)
- CDC3 (septin CDC3)
- BEM2 (GTPase-activating protein BEM2)
- ISW1 (chromatin-remodeling ATPase ISW1)
- NNF2 (Nnf2p)
- SMY1 (Smy1p)
- CBK1 (serine/threonine protein kinase CBK1)
- PET127 (Pet127p)
- CDC14 (phosphoprotein phosphatase CDC14)
- SPT5 (transcription elongation factor SPT5)
- NYV1 (Nyv1p)
- RPA190 (DNA-directed RNA polymerase I core subunit RPA190)
- SPC29 (Spc29p)
- AKL1 (serine/threonine protein kinase AKL1)
- MGM101 (Mgm101p)
- NUD1 (Nud1p)
- SPC72 (gamma-tubulin complex subunit SPC72)
- HEK2 (Hek2p)
- SSD1 (mRNA-binding translational repressor SSD1)
- DHH1 (DExD/H-box ATP-dependent RNA helicase DHH1)
- CNM67 (Cnm67p)
- BUB2 (Bub2p)
- FIR1 (Fir1p)
- BOI1 (Boi1p)
- MSS116 (ATP-dependent RNA helicase)
- DBP2 (DEAD-box ATP-dependent RNA helicase DBP2)
- RPC82 (DNA-directed RNA polymerase III subunit C82)
- CCR4 (CCR4-NOT core exoribonuclease subunit CCR4)
- KIN3 (serine/threonine protein kinase KIN3)
- YGR130C (uncharacterized protein)
- FRK1 (protein kinase FRK1)
- KIN4 (putative serine/threonine protein kinase KIN4)
- KSP1 (putative serine/threonine protein kinase KSP1)
- NET1 (Net1p)
- SEA4 (Sea4p)
- KAR2 (Hsp70 family ATPase KAR2)
- CDC31 (centrin)
- TOR1 (phosphatidylinositol kinase-related protein kinase TOR1)
- TAO3 (Tao3p)
- SPC42 (Spc42p)
- PSP2 (Psp2p)
- MSH2 (mismatch repair ATPase MSH2)
- CRM1 (exportin CRM1)
- RPA135 (DNA-directed RNA polymerase I core subunit RPA135)
- KOG1 (ubiquitin-binding TORC1 subunit KOG1)
